Compound: Sphingosine 1-phosphate
Species: Homo sapiens
Database: DSigDB
Evidence: PubChem bioassay activity

Targets (2):
- GNAI1 (G protein subunit alpha i1)
- RGS12 (regulator of G protein signaling 12)
